GO term: benzoate transmembrane transporter activity
Species: Escherichia coli K-12
Database: Gene Ontology annotations
Description: Enables the directed movement of benzoate, the anion of benzoic acid (benzenecarboxylic acid) from one side of a membrane to the other.
Identifier: GO:0042925
Parent terms: is a monocarboxylic acid transmembrane transporter activity; is a xenobiotic transmembrane transporter activity
Aspect: molecular function
Evidence codes: IEA electronic annotation

Genes annotated directly (1):
- ydcO (putative transport protein YdcO): enables, IEA
